Phenotype: utilization of carbon source: increased (glucose)
Species: Saccharomyces cerevisiae S288C
Database: Saccharomyces Genome Database phenotype annotations
Parent terms: is a utilization of carbon source: increased

Genes whose perturbation gives this phenotype (3):
- ADK1 (adenylate kinase ADK1): null, classical genetics PMID:18433446
- HOG1 (mitogen-activated protein kinase HOG1): null, classical genetics PMID:40499668
- SMT3 (SUMO family protein SMT3): overexpression, homozygous diploid, medium containing a complex mix of fermentation inhibitors, glucose consumption is increased relative to control PMID:25359478
